sideroblastic anemia
Rattus norvegicus, Alliance of Genome Resources disease annotations

A microcytic anemia where the bone marrow produces ringed sideroblasts rather than healthy red blood cells (erythrocytes).

Identifier: DOID:8955
Synonyms: hypochromic anemia with iron loading; sideroblastic anemias
Parent terms: is a microcytic anemia; is a aplastic anemia; is a Refractory Anemia
Child terms with annotated genes: X-linked sideroblastic anemia with ataxia (1); sideroblastic anemia 1 (1); autosomal recessive pyridoxine-refractory sideroblastic anemia 2 (1); autosomal dominant sideroblastic anemia 4 (1); sideroblastic anemia 5 (1); myopathy, lactic acidosis, and sideroblastic anemia (2); sideroblastic anemia with B-cell immunodeficiency, periodic fevers, and developmental delay (2); autosomal recessive pyridoxine-refractory sideroblastic anemia 3 (1)
Evidence codes: IEA electronic annotation

Associated genes (6):
- Alas2 (5'-aminolevulinate synthase 2): implicated via orthology, IEA based on ALAS2 (Hsa); IEA based on alas2 (Dre)
- Abcb7 (ATP binding cassette subfamily B member 7): marker via orthology, IEA based on ABCB7 (Hsa)
- Lars2 (leucyl-tRNA synthetase 2, mitochondrial): implicated via orthology, IEA based on LARS2 (Hsa)
- LOC100911093 (CCA tRNA nucleotidyltransferase 1, mitochondrial-like): implicated via orthology, IEA based on CCA1 (Sce)
- Slc25a38 (solute carrier family 25, member 38): implicated via orthology, IEA based on HEM25 (Sce)
- Calr (calreticulin): implicated via orthology, IEA based on CALR (Hsa)

Further genes annotated to more specific terms (6):
Hscb, Yars2, Hspa9, Glrx5, Trnt1, Pus1
